Naive B cell, Spleen
Mus musculus, CellMarker 2.0

Cell Ontology: CL:0000788
Papers: Latent gammaherpesvirus exacerbates arthritis through modification of age-associated B cells. eLife 2021 (PMID 34080972)
Tissue: Spleen
Condition: normal

Marker genes (2):
- Ighd (immunoglobulin heavy constant delta): reported as IgD; experiment (PMID 34080972)
- Igkv14-126 (immunoglobulin kappa variable 14-126): reported as IgM; experiment (PMID 34080972)
